autosomal dominant nonsyndromic deafness
Homo sapiens, Rat Genome Database disease ontology annotations

A nonsyndromic deafness characterized by an autosomal dominant inheritance mode.

Identifier: DOID:0050564
Synonyms: autosomal dominant deafness; AUTOSOMAL DOMINANT NONSYNDROMIC HEARING IMPAIRMENT; AUTOSOMAL DOMINANT NONSYNDROMIC HEARING LOSS; AUTOSOMAL DOMINANT NON-SYNDROMIC SENSORINEURAL DEAFNESS TYPE DFNA
Parent terms: is a nonsyndromic deafness; is a autosomal dominant disease; is a sensorineural hearing loss
Child terms with annotated genes: autosomal dominant auditory neuropathy 1 (1); autosomal dominant nonsyndromic deafness 37 (1); autosomal dominant nonsyndromic deafness 80 (2); autosomal dominant nonsyndromic deafness 82 (1); autosomal dominant nonsyndromic deafness 84 (1); autosomal dominant nonsyndromic deafness 85 (1); autosomal dominant nonsyndromic deafness 87 (1); autosomal dominant nonsyndromic deafness 90 (1); autosomal dominant nonsyndromic deafness 81 (1); autosomal dominant nonsyndromic deafness 83 (1); autosomal dominant nonsyndromic deafness 86 (1); autosomal dominant nonsyndromic deafness 88 (1); autosomal dominant nonsyndromic deafness 89 (1); autosomal dominant nonsyndromic deafness 71 (1); autosomal dominant nonsyndromic deafness 72 (1); autosomal dominant nonsyndromic deafness 73 (1); autosomal dominant nonsyndromic deafness 34 (1); autosomal dominant nonsyndromic deafness 1 (1); autosomal dominant nonsyndromic deafness 10 (1); autosomal dominant nonsyndromic deafness 11 (1); autosomal dominant nonsyndromic deafness 12 (1); autosomal dominant nonsyndromic deafness 13 (1); autosomal dominant nonsyndromic deafness 15 (1); autosomal dominant nonsyndromic deafness 16 (1); autosomal dominant nonsyndromic deafness 17 (1); autosomal dominant nonsyndromic deafness 20 (1); autosomal dominant nonsyndromic deafness 21 (1); autosomal dominant nonsyndromic deafness 22 (1); autosomal dominant nonsyndromic deafness 23 (1); autosomal dominant nonsyndromic deafness 25 (2); autosomal dominant nonsyndromic deafness 27 (1); autosomal dominant nonsyndromic deafness 28 (1); autosomal dominant nonsyndromic deafness 2A (1); autosomal dominant nonsyndromic deafness 2B (1); autosomal dominant nonsyndromic deafness 33 (1); autosomal dominant nonsyndromic deafness 36 (2); autosomal dominant nonsyndromic deafness 3A (2); autosomal dominant nonsyndromic deafness 3B (1); autosomal dominant nonsyndromic deafness 40 (1); autosomal dominant nonsyndromic deafness 41 (1); autosomal dominant nonsyndromic deafness 44 (1); autosomal dominant nonsyndromic deafness 48 (1); autosomal dominant nonsyndromic deafness 4A (2); autosomal dominant nonsyndromic deafness 4B (1); autosomal dominant nonsyndromic deafness 5 (2); autosomal dominant nonsyndromic deafness 50 (1); autosomal dominant nonsyndromic deafness 51 (1); autosomal dominant nonsyndromic deafness 56 (1); autosomal dominant nonsyndromic deafness 6 (1); autosomal dominant nonsyndromic deafness 64 (1); autosomal dominant nonsyndromic deafness 65 (1); autosomal dominant nonsyndromic deafness 66 (1); autosomal dominant nonsyndromic deafness 67 (1); autosomal dominant nonsyndromic deafness 68 (1); autosomal dominant nonsyndromic deafness 69 (1); autosomal dominant nonsyndromic deafness 7 (1); autosomal dominant nonsyndromic deafness 70 (1); autosomal dominant nonsyndromic deafness 9 (1); autosomal dominant nonsyndromic deafness 78 (1); autosomal dominant nonsyndromic deafness 79 (1)
Evidence codes: IAGP association of genotype and phenotype

Genes annotated directly (14):
- MYH14 (myosin heavy chain 14): IAGP from ClinVar; IAGP from ClinVar PMID:15015131
- ATP2B2 (ATPase plasma membrane Ca2+ transporting 2): IAGP from ClinVar
- MYO6 (myosin VI): IAGP from ClinVar PMID:25741868
- LOXHD1 (lipoxygenase homology PLAT domains 1): IAGP from ClinVar PMID:25741868
- COL11A1 (collagen type XI alpha 1 chain): IAGP from ClinVar PMID:25741868
- WFS1 (wolframin ER transmembrane glycoprotein): IAGP from ClinVar PMID:11295831; IAGP from ClinVar PMID:12955714; IAGP from ClinVar PMID:25741868
- SIX1 (SIX homeobox 1): IAGP from ClinVar PMID:25741868
- PLS1 (plastin 1): IAGP from ClinVar; IAGP from ClinVar PMID:30872814; IAGP from ClinVar PMID:36537221
- ATOH1 (atonal bHLH transcription factor 1): IAGP from ClinVar PMID:25741868
- P2RX2 (purinergic receptor P2X 2): IAGP from ClinVar PMID:30311386
- DIABLO (diablo IAP-binding mitochondrial protein): IAGP from ClinVar PMID:25741868
- ABCC1 (ATP binding cassette subfamily C member 1 (ABCC1 blood group)): IAGP from ClinVar PMID:25741868
- MITF (melanocyte inducing transcription factor): IAGP from ClinVar PMID:25741868
- PDE1C (phosphodiesterase 1C): IAGP from ClinVar

Further genes annotated to more specific terms (57):
ACTG1 ATP11A CCDC50 CD164 CEACAM16 COCH COL11A2 CRYM DIAPH1 DIAPH3 DMXL2 DSPP ELMOD3 EPHA10 ESPN EYA4 GJB2 GJB3 GJB4 GJB6 GREB1L GRHL2 GSDME HOMER2 KCNQ4
KITLG LMX1A MAP1B MCM2 MIR96 MYH9 MYO1A MYO3A MYO7A NLRP3 OSBPL2 PI4KB POU4F3 PTPRQ REST RIPOR2 SCD5 SLC12A2 SLC17A8 SLC44A4 STRC TBC1D24 TECTA THOC1 TJP2
TMC1 TMEM43 TNC TRPV4 TRRAP USH2A USP48
